Organism: Mus musculus
Source: miEAA, NPInter mature

microRNAs (4):
- mmu-miR-1903
- mmu-miR-486a-5p
- mmu-miR-670-3p
- mmu-miR-875-3p

microRNA set: Ddx5
